Disease: combined oxidative phosphorylation deficiency 30
Species: Homo sapiens
Database: Alliance of Genome Resources disease annotations
Description: A combined oxidative phosphorylation deficiency that has material basis in homozygous or compound heterozygous mutation in the TRMT10C gene on chromosome 3q12.3.
Identifier: DOID:0111471
Synonyms: COMBINED OXIDATIVE PHOSPHORYLATION DEFECT TYPE 30; COXPD30; TRMT10C-RELATED CONDITION
Parent terms: is a autosomal recessive disease; is a combined oxidative phosphorylation deficiency
Evidence codes: IAGP association of genotype and phenotype; IEA electronic annotation

Associated genes (1):
- TRMT10C (tRNA methyltransferase 10C, mitochondrial RNase P subunit): implicated via orthology, IEA based on rswl (Dme) | implicated, IAGP
